Organism: Dictyostelium discoideum
Source: Gene Ontology annotations
Aspect: biological process
Evidence codes: IEA electronic annotation; ISS sequence or structural similarity

Genes annotated directly (3):
- dpm2-1 (dolichyl-phosphate mannosyltransferase 2 regulatory subunit): involved in, IEA
- dgtB (dolichol-phosphate-mannose synthase): involved in, ISS
- dpm2-2 (dolichyl-phosphate mannosyltransferase 2 regulatory subunit): involved in, IEA

GO term: dolichol phosphate mannose biosynthetic process
The chemical reactions and pathways resulting in the formation of dolichol phosphate mannose.
Identifier: GO:0180047
Synonyms: Dol-P-Man biosynthesis; dolichol phosphate mannose biosynthesis; dolichol-P-mannose biosynthesis
Parent terms: is a phospholipid biosynthetic process; is a glycolipid biosynthetic process; is a terpenoid biosynthetic process
